Organism: Drosophila melanogaster
Source: Gene Ontology annotations
Aspect: biological process
Evidence codes: IMP mutant phenotype

Genes annotated directly (4):
- kirre (kin of irre): involved in, IMP PMID:19515699
- Klf15 (Kruppel-like factor 15): involved in, IMP PMID:26301956
- sns (sticks and stones): involved in, IMP PMID:19515699
- zfh1 (Zn finger homeodomain 1): involved in, IMP PMID:16455308

GO term: garland nephrocyte differentiation
The process in which a relatively unspecialized cell acquires the specialized structural and/or functional features of a garland nephrocyte. A garland nephrocyte is an insect renal cell that filters hemolymph and forms a ring with other garland nephrocytes around the esophagus. Differentiation includes the processes involved in commitment of a cell to a specific fate and its subsequent development to the mature state.
Identifier: GO:0061321
Synonyms: garland cell differentiation
Parent terms: is a nephrocyte differentiation; part of embryonic development via the syncytial blastoderm
